Organism: Mus musculus
Source: Alliance of Genome Resources disease annotations
Evidence codes: IEA electronic annotation

Associated genes (1):
- Tecta (tectorin alpha): implicated via orthology, IEA based on TECTA (Hsa)

Disease: autosomal recessive nonsyndromic deafness 21
An autosomal recessive nonsyndromic deafness that is characterized by prelingual onset with severe to profound, stable hearing loss and has material basis in mutation in the TECTA gene on chromosome 11q23.3.
Identifier: DOID:0110479
Synonyms: autosomal recessive deafness 21; autosomal recessive nonsyndromic hearing loss 21; DEAFNESS, NEUROSENSORY AUTOSOMAL RECESSIVE 21; DFNB21
Parent terms: is a autosomal recessive nonsyndromic deafness
